ORGANISM FORM
Homo sapiens, Enrichr library TISSUES Experimental 2025

Set type: genes or proteins expressed in a tissue or cell type
Resource: https://tissues.jensenlab.org/Search

Genes (1128):
CACNG1, TMPRSS11B, FOXG1, GAA, TMEM176B, OTP, BICDL2, SLC35A4, VASP, SNX9, SEPTIN1, RARA, RNASE6, EBPL, AFMID, EFEMP1, PCCA, PEAK3, MYO1H, TAF13, UBL3, ABCG8, PRDX1, DPP4, EEF2,
TMEM101, GFI1, TRIB1, PFKP, NPIPA9, DIPK1B, SP100, ALAS2, PDCD2, BPIFB6, DIAPH1, ENPP1, KCNJ4, CBX3, GPM6A, CAMK2N2, ADAMTS13, DZIP1L, ADAMTS20, ODF1, FAM186A, APTX, ASTN1, SMCHD1, C1QTNF2,
RMI2, MRFAP1, SEC24D, TRIM54, GPR139, GSC2, KCNE5, HPX, ETV5, HBG1, CTNNAL1, ENTPD3, TMEM132A, GARIN1B, DCST1, HACL2, GPC6, RAN, OSGIN1, IL9R, CANX, DCTN2, SOWAHB, ADH1A, MYOF,
KL, DCAF15, PYGM, TCEANC, PNRC2, GALNT8, ATP5F1A, NOP53, YWHAZ, MICB, IGFALS, LY6E, IQGAP1, EN1, TTC16, HAND2, SLC25A39, SMAD7, ZNF474, PRKAA2, INO80B, OXTR, CDC37, LRRC32, PLA2G7,
AGBL2, IL15RA, KRT36, HSPA1A, LCN12, TMPRSS12, TNFSF14, CRLS1, IMPDH2, ZP2, FAM186B, TMEM35B, CYTH4, ZNF804A, CCL17, ARL15, UMAD1, ABHD17A, HDAC2, GLIPR1L2, WBP1, CDRT4, CCDC68, PRR15L, OLFML3,
ILF2, GRM3, RPL7A, KANSL2, SRRM3, WBP1L, UBE2U, FST, HOMER3, SULT4A1, HDX, GARRE1, SIGLECL1, KMT2E, OR8K1, PXT1, FAT2, ZFAND5, ADCY4, MOV10, SERTAD3, ITPRIPL1, MN1, MS4A6A, CPSF2,
GATA4, HEPACAM2, TGIF1, FMO3, NNT, PGF, SNX31, PROK1, ZAR1L, ANXA9, IL36B, GNG3, PIM3, FAM168B, ITGB3, TPST2, FUT2, CAMKV, MBD6, MMP16, XBP1, WDR83OS, B4GALNT2, SCTR, CSRNP3,
SYS1, VDAC2, TLX3, CORO6, ANXA1, SPOUT1, NMNAT3, ZNF831, CNTD1, HSD17B1, BFAR, LDHAL6B, WASHC4, OTC, LGALS4, H2AP, TXNDC5, VRTN, CD2AP, SLITRK6, RRP7A, FLRT1, MAGEH1, ZNF296, SCN2B,
GPR3, FBXW5, TBC1D30, HBG2, TMUB2, PSMB8, SAGE1, RAB11FIP4, ZNF891, FAM133A, TNFRSF1A, ALKAL1, IL12A, FGF7, NMRAL1, HSD3B1, IL32, CHCHD7, ABHD14A-ACY1, FXYD2, P3H3, ATRAID, GPR173, DNER, LOC102723655,
CCT3, PIGF, TRPM6, RAI14, CS, TBCA, KLF6, PAPPA, NOBOX, NCAM1, AGTR1, HCST, EIF4A1, EZHIP, DPYSL3, NRIP3, ARCN1, GDF5, LMNB1, NXNL2, SLC4A9, KLHL5, CD300LD, MCM3, PRPH2,
SPTBN2, NPIPA2, IZUMO3, ALDH4A1, TMEM185A, DCHS2, ATP10D, NEUROG2, DQX1, REP15, FBN2, UCN3, TKTL2, KRT72, GPR135, DSTN, NOP58, DPPA2, RGL2, MYH11, VARS1, PRR30, HNRNPA1L2, LRRTM3, DEDD,
LARGE2, LIX1, DRD1, GFAP, RNASE11, CKMT2, IER3, HEATR9, GOLGA4, NFKBIZ, NSA2, GPR21, MDFIC, RASGRP1, PKP3, PPP1R14D, STEAP2, PNOC, LAMA2, EFCAB3, WDR88, PPARD, PLS3, CARTPT, MAP3K8,
EIF4A3, TP53AIP1, HPSE2, E2F4, TPST1, CRTC2, SERPINH1, HTR1D, MARCHF7, ADHFE1, PTCHD1, ASIC2, CCDC27, TLCD3B, ESR2, PLAAT1, ENHO, ATP5F1C, DRAXIN, SIM2, PPARG, RPS6KL1, TMPRSS11D, ATG4B, UNG,
PLPPR1, MKRN2, ENTPD8, PTPN22, SPIDR, UBA7, TPM2, COMT, GLYATL3, TKT, CDHR4, DNM3, IL2RG, TAGLN2, OR4X2, IDH3A, EID2B, CDH22, TMEM130, TUBGCP6, GPR150, INSRR, LRRC18, CLEC1B, GOLGB1,
EHD1, CKLF, AP1G1, KRT20, LMOD1, ETS2, PKD2L1, ATF4, NDFIP2, ANKRD61, TRMT2A, VCL, MRAP2, SIGLEC6, SNX22, EMX1, HBZ, MXD4, DYNC2I2, TBC1D20, RILPL2, RTL4, FLCN, PEBP4, LMAN1,
NARS1, LRRC53, EMP1, COPG2, DNASE1L1, CSF2RB, RHOBTB3, BCL6B, HSPA1L, ANKRD34B, ACCSL, GNA11, RBM12, GLRA1, APOL3, LEPROTL1, GLYR1, GCM1, KLHL11, CLTC, IFNB1, LAMP5, EFCAB12, KHNYN, LRAT,
KRT35, APOL5, ECHS1, FAM227A, TPP2, SLC35H1, ADCY7, SRSF9, ZMIZ1, TMEM69, GGN, CNOT12, LDHA, SLC25A28, HYAL2, LKAAEAR1, IHH, DAB2, HAUS4, VWA2, BARHL2, C4A, VPS35, ANGPTL1, TPI1,
EDC4, SLC18A2, GTF3A, TEX10, ZMYND10, EVC2, GALR2, LY96, ARRDC3, COBLL1, TFG, GRIA1, PCDHB8, MSTN, CCDC89, BEX3, EPS8L3, RPS6KA6, YIPF1, HBA2, PIH1D2, ANKRD34C, EXTL3, MATK, FBXL18,
PAICS, CORO1A, CARD8, EIF2A, OR13C3, ADGRG4, RHPN1, EIF4H, CYP19A1, TNPO1, RASGRF1, SCARB2, VSX2, USP44, CLEC4C, SLC6A14, GTF2I, GPR137, SIRT4, OTOP3, KARS1, FKBP3, KPNA7, MSH4, FPR1,
CCND1, MTUS2, RLN3, HNF1B, WNT7B, DDR1, MAP3K19, TIE1, PRKDC, PPA1, CCDC158, SRSF1, KHDC1, RETNLB, COL6A3, APOLD1, HACD3, IPCEF1, TMEM59, TIGD3, GVQW3, JKAMP, LRRC47, PLCD3, BEX4,
PNPLA2, POLI, DRICH1, NAB1, TGFB2, BHLHE40, LGR4, H1-6, TUBA3D, CT83, PMVK, CYB5R1, ARRDC4, MTMR10, ZNF664, KRT26, CARD14, CLDN8, MAGED1, SLCO1B1, FKBP10, NHERF4, S1PR1, MYPN, ANXA3,
NMS, GTPBP6, ANKRD33B, MEIOC, ALOXE3, GPR63, KRT79, DEPDC7, KRT37, COL20A1, CPSF1, SH2D4B, ENPP7, PLVAP, MC4R, MYLIP, PAPSS2, POLD4, MGAT5B, CHST14, MYADML2, RPL6, PLAGL1, IFRD2, SOCS2,
TSHZ2, QRFP, KRT18, ACSF2, TRPA1, UTS2B, RAB11A, SLC31A2, ATF3, CFAP299, CDSN, NSG2, YPEL3, FLOT1, POGLUT3, XDH, TBC1D21, RESP18, RPL5, CATSPERB, KCNS2, HNRNPLL, TKFC, LYPD5, LYPD1,
LHFPL1, TMEM233, DUS1L, KCNA10, KCNK15, AFF1, ESD, OR6B1, LRRC72, LMAN2, PCDHB12, MOGS, IL27, RCE1, CXCL16, LSM10, GLT6D1, KAT5, PPEF1, CGB1, SYT6, DES, SLC35E4, ZBTB20, TPRG1,
CATSPERE, GNG11, RIIAD1, CCNG1, SDCCAG8, FARSA, ZNF70, MC5R, ERVW-1, PSMB5, NCAPH2, MDM2, HEYL, AMZ1, POLE4, MPPED1, PSPC1, HLX, NGDN, ADRB1, EPGN, TRIM6-TRIM34, FHIP2B, TMPRSS3, NAP1L3,
TUBB8B, GPR88, RPL11, WDR49, NFE2L3, FGF5, LGALS14, CST8, NNAT, KCNK3, BCAM, CD101, SERF1A, OVOL3, SLC2A11, PRDX2, KCNJ6, RNF187, EFNA2, FGF3, CCR9, SERPINB2, MARCHF2, HABP2, ARL4A,
WWC2, FAM180B, EDDM3B, RNF19A, ALX1, EMILIN1, FGFR1OP2, TUBB8, HSPA1B, NSMCE2, DUSP5, EIF4A2, MYORG, TYROBP, FAT3, C4B, SSMEM1, FAM219B, NUP210L, TTLL2, ELP2, PITX2, KCNJ10, RCC2, XRCC6,
XK, STMN1, CD1B, DSG2, ZCRB1, ITPRID1, NFAT5, PHEX, ROBO4, C1QL2, DMBT1, CDC42BPB, CENPI, CABP5, PLA2G10, IL5RA, SLC6A12, MRPL51, COXFA4L2, PCMTD1, EGLN3, RTP3, CEACAM16, ZDHHC23, MRC1,
IRF1, UBA2, IL2RB, RBM5, ISG20L2, DENND3, ARNT2, FGFBP2, CYB561A3, STATH, CSDC2, GPR152, NR2C1, GALE, TPCN1, FAM227B, TAF12, SMCO3, KLK10, PCDHB1, KRTAP23-1, KRIT1, EXT2, TRIM50, DCAF12,
SH3BP1, HNRNPK, IFIT1, DRC11, PCSK4, JUN, CCDC15, PCGF5, TRIM25, DRC7, METTL25B, KCNJ13, COL14A1, GCSAML, LCA5L, MCCD1, KIAA2012, RNF17, TESK1, MRFAP1L1, METRNL, TMEM215, HIGD1B, P2RX2, AJAP1,
LDHC, MMP12, EPS8, GARIN4, HEXA, MMP11, SOX13, SERPINB10, ACSS1, IL13RA1, SRRM4, SLC51B, LRRC34, ANXA4, PYGO2, ANKRD53, PPIAL4A, METTL23, PLD4, SIVA1, GIMAP2, CDC42EP3, GUCA1B, KCNC2, ADAMTS1,
TSHZ1, CRHR2, UCP3, SERINC2, C1QL3, TREML4, DCC, SEMA3E, HDGF, GJC3, KRT32, FBL, SLC5A4, LIPK, KCTD12, S100Z, IGF1, HBE1, EMC1, GPR31, SPARCL1, KRT2, BANP, CLIC1, ANO6,
IL1RAPL1, IFT52, RPS18, JAZF1, CERCAM, MED21, SMTNL1, MTTP, LHX1, NFATC2IP, BARHL1, DEFB129, PRLH, CMTM2, AMDHD1, KRT13, UBR4, SARAF, KIRREL1, EIF3L, PAFAH1B1, TCP11X2, CD163, MYB, TPH2,
KRT28, MYF5, THRAP3, ASTL, CKAP5, CDC25C, ZFAT, PPY, KRT1, SLCO2B1, ZNF683, CBX1, SIAH2, NEUROD4, BFSP2, SMR3B, RFPL4AL1, OPN4, CCDC172, SCD, RPSA, CCKAR, MYH10, TARBP2, GABRG3,
PRSS55, TUFM, LPAR6, CYFIP2, TRIM49C, CNN2, NONO, ERCC3, PIAS3, SPMIP10, ETS1, NLRP4, SAMD15, AK3, CSMD2, KRT27, MKX, DGCR8, RTP2, AKR1B1, KRT71, NDNF, WASHC5, EIF2S3B, BLCAP,
CD28, HSPA5, SARS1, PAQR9, NME2, ATXN3L, SAMD12, SCGN, LTBP1, CDK1, PEAK1, MMD, FKBP9, HES3, RPS19, APCDD1, FAM180A, ENTPD2, CDH9, RPL3, VOPP1, SLC38A9, WSB2, CYTL1, GDF10,
NKAIN2, GJA4, SAXO5, MYH3, TNFSF9, RIC3, RPS2, RUVBL2, KRT38, DYNLL2, ARHGEF28, OTX2, GPM6B, RNF149, PHF11, FCN3, PRLR, KRT19, GLIS1, FOXD3, SERBP1, GPR101, RGL4, KRT40, ANKH,
EIF2S3, SH2B3, CHRNA1, RIPPLY3, LCAT, SLC25A37, NT5E, TMEM74, IRF9, GOLGA8G, HNRNPA0, ZNF19, LGMN, HESX1, EPS8L2, CMKLR1, OR2D3, KHDC3L, SDR42E1, ZDHHC16, GIPC3, HNRNPA3, TSPAN32, CAPN6, MCRS1,
GFPT1, NID2, TMBIM4, ROPN1B, C2CD4B, SPTSSA, SPPL3, THSD7B, OGDHL, SFRP2, BMP3, HDGFL2, TPPP3, NR5A2, BNIPL, FAM78B, CUL2, LRRC73, PRR9, MAP4, LENEP, RAD21, PRM2, TBX19, PRDM9,
PDE11A, HSD17B10, SHISA6, ZNF696, ANXA2, PCOLCE2, HSD11B1, AKR1B15, NUMA1, BCL2L15, CASP14, TGFBR2, KRT77, EVX2, RGS7BP, ARL8B, GNA12, STK16, BASP1, ZDHHC4, ANAPC16, GAD1, SMAGP, SLC18B1, MMP26,
RXRG, LYSET, FABP1, CAPNS1, H1-3, TMEM167A, KRT25, TSPAN12, BDKRB1, ERLIN1, ZNF80, TULP2, AP2A2, TMEM167B, SEPTIN12, PROX2, CYP7B1, TRPM1, PARM1, RSPO1, F13A1, POLR2B, CNN1, DUOXA1, WEE2,
DNAJB7, HTN3, ZNF280A, OR7C2, BMPR2, SLC20A2, EFCAB10, KRT7, TEX14, EPPK1, EVI2A, PHACTR3, RAET1E, SFXN1, FABP2, NABP1, TAS1R1, APOB, TDRD1, SYT5, ZNF391, RFPL4A, SLC52A2, HSD11B2, INSL4,
AHSG, CCDC39, TMED4, HSP90AB1, OLA1, UBQLNL, LRRC43, ATOH7, MARCHF10, MEP1A, ADAM29, USP36, PPP1R15B, GOLGA8F, HMGB1, MAGEA6, FHIP1A, TMC3, TMEM212, STS, SIGLEC8, CIB3, ACER1, MCM5, NDUFAF8,
PTF1A, MSI1, KLHL22, SPZ1, HNRNPA2B1, CENPT, INO80E, IGSF22, UTS2, SH2B1, IGF2BP3, VSTM2L, NPY4R2, RPS9, LOC102724428, NPM1, KCNK16, CDK5RAP1, SUPT7L, MAGEB6, OAT, CADM2, SAXO1, AGMO, STAC2,
MYOG, FAM221B, FBRSL1, GRIK1, UBASH3B, HIF1A, TRAP1, RHBDL1, CCT5, ATP5PD, COQ4, TRPV2, NFKBIL1, FSIP1, TBX10, HOXA13, ACO2, CNOT11, BMP5, OAZ3, ADIG, RPP21, PKLR, TSPAN18, KRT12,
ENTHD1, PCED1A, ZFHX4
